ZNF232 (Homo sapiens): relations recorded in MSigDB transcription factor motif sets

ZNF232 has its expression controlled by EBF2; EGR1; EGR4; NHLH1; RELA; REPIN1; SP1; TCF3; ZBTB14.